# IRF9 (interferon regulatory factor 9)

Organism: Homo sapiens
Source: ChEA3 tissue library, prostate
Content: genes co-expressed with the factor in samples of this tissue

Co-expressed genes (300):
SHFL, UBE2L6, DHX58, TMUB2, LGALS3BP, BTN3A1, OAS2, DTX3, HLA-C, UBA7, STAT2, APOL3, CD74, PML, BTN3A3, HLA-B, HLA-E, STAT6, IFITM1, NFATC4, C1R, HSH2D, IFITM3, FCGRT, IFI35,
SERPING1, HDAC7, CALCOCO1, IRF7, MOB2, REC8, TEAD3, CHKB, ARHGAP27, B2M, HLA-A, TIMP1, YPEL3, NXF1, PHF11, PHF1, NECTIN2, OBSL1, PILRB, AP1G2, HEXD, GNPTG, COL4A2, ATF6B, OSBPL7,
PRKD2, HLA-DPB1, IGFBP4, PLAAT4, PARP10, SRSF5, NYNRIN, ACSF2, NLRC5, PARP9, IL18BP, HLA-DPA1, ARGLU1, C1S, CST3, MEIS3, RHBDF1, IFITM2, SLC8B1, GABBR1, DMRTC1B, ATG16L2, CPT1B, SUSD6, CTDSP2,
APOL2, LCAT, VAMP2, SLC23A2, CYTH1, IL4R, TNFSF10, PSME2, MGP, ME3, HDAC5, LPAR6, ACTA2, HLA-DRA, FAM193B, FES, HELZ2, STAT1, SLC2A10, SEMA4C, OAS1, ISLR, PLVAP, ESAM, TNS2,
TNFSF12, MFAP4, NUCB1, TAP1, RAMP2, EYA2, NTN5, APOL1, HERC6, SLC25A28, WNK4, HDAC6, MAPK8IP3, COL4A1, PPP1R1B, LOXL1, FCHSD1, PHYHD1, FBLN5, OAS3, PLEKHO2, APCDD1, SHC2, DOCK6, ZBTB4,
SGCA, FBP1, ENTPD6, CMTM3, EPHB6, APOL6, EBF4, RBPMS, FURIN, BGN, LIMS2, DCAF5, DENND2B, SELPLG, CDC50B, WNT5B, CDK5RAP3, CRY2, VPS28, SLC12A4, FBLN1, LENG8, HGSNAT, SGSM2, SLC27A1,
NXPH3, APOBEC3G, ENG, RP11-430K21.2, ALOX5AP, MMP2, RNASE6, CAPS, PLSCR1, HLA-DOA, UNK, BBS1, A2M, RASD2, TLE2, JAK3, UPF3A, PHC1, KCNN4, DCN, EFEMP2, TFCP2, SOD3, KLC4, ZSWIM8,
CD4, CRTC3, TGFB1I1, PARP14, IKBKB, CD3D, PRKCH, KHNYN, MOXD1, PLXNA3, CCDC159, LUC7L, TCIRG1, ITM2B, COL1A1, MCAM, SEC31B, OAF, TAPBPL, PEX6, GSDMD, ANGPTL2, TTLL3, VAMP1, FAM3B,
FBXW4, N4BP2L1, TSPAN9, PMP22, POU6F1, TAGLN, TAPBP, MAN2C1, NME4, SNX33, CTDSP1, SFRP2, GSN, CNN1, ADGRA2, PLXDC1, NPIPB5, EZH1, CWC25, HLA-DMA, ZNF266, PSMB9, PARVG, NR2F1, SFSWAP,
BCL2L2, CIMAP1B, NLRP1, CD99, NAGK, PRELP, DLGAP4, IL3RA, NDRG1, STX5, GAS6, TSPOAP1, SPEG, PLPP5, SELENOW, SYT17, SORBS3, PRRT2, CCDC92, ZNF395, PARP12, YJU2B, SLC35H1, PLD2, BHLHE41,
RRAS, MAU2, JAM2, MX1, NPIPA1, SGSM3, PBX3, PTK7, TCF25, ACTG2, KANSL3, RASL12, TCF21, ARFGAP1, PLXNB1, MYO9B, PGAP3, MAP6, ADCY4, STING1, SMG9, C1QTNF1, XAF1, SOX13, FHIP2B,
ARHGDIB, SLC24A3, HSF4, EVI2B, RGS11, AQP1, PAMR1, TMC8, CD3E, MBD6, MATN2, SPRY4, MMRN2, TRAC, IGHV1OR15-1, RP11-294C11.4, CPXM1, TMEM63A, VIPR1, EPSTI1, MICALL2, TSPAN18, JPH2, IL2RB, PLIN4
